Organism: Mus musculus (genes given as human orthologs)
Source: Harmonizome dataset ChEA Transcription Factor Binding Site Profiles
Set type: transcription factor binding site profile
Association: gene-transcription factor binding site profile associations from low-throughput or high-throughput transcription factor functional studies
Measurement: association by data aggregation

Genes (793):
AAAS ABCB8 ABHD1 ACBD5 ACIN1 ACOX1 ACP1 ACTR3 AEN AGPAT1 AHCYL2 AIRIM AJUBA AKAP1 AKAP3 AKIRIN2 AKTIP ALG11 ALG14 ALG3 ALG8 ALKBH6 ANAPC13 ANAPC4 ANAPC5
ANK3 ANKFY1 ANKLE2 ANKRD13A AP1G1 APBB3 APH1A APOE APPL1 ARCN1 ARHGAP11A ARHGEF18 ARID3B ARL14EP ARL4A ARL5A ARL5B ARL6 ARMCX1 ASH2L ASPH ASXL2 ATAD5 ATF2 ATP5MC1
ATP5MC2 ATP5MG ATP6V0A1 ATP6V0D1 ATP6V1A AXIN1 AZIN1 B4GALT3 BBS2 BCAR3 BCAS3 BCDIN3D BCL7B BFAR BIRC2 BLCAP BNIP3L BORCS7 BPNT1 BRD8 BRWD1 BTF3L4 BUD31 C11orf58 C12orf57
C1orf54 C2orf76 C4orf33 CACNB1 CAPNS1 CBL CBLL1 CBX5 CBX7 CCDC127 CCDC186 CCDC32 CCDC47 CCDC60 CCDC77 CCDC90B CCDC97 CCNB1 CCNC CCNG1 CCT8 CD2BP2 CDC123 CDC14A CDC25C
CDC26 CDC37L1 CDCA3 CDCA8 CDK12 CDK16 CDK19 CDK5 CDS2 CENPA CENPC CEP120 CEP63 CEP78 CETN3 CFL1 CHEK2 CHMP3 CHMP7 CILK1 CKAP2L CKLF CLK1 CLPTM1 CLPX
CLTA CNOT4 CNOT6 CNPPD1 CNPY2 CNTF COA4 COA7 COQ3 COQ7 COX5A COXFA4 CR1L CREB3L2 CREBRF CRELD1 CSNK1A1 CSPP1 CSTF3 CTSL CUL4B CWC25 CWF19L2 CYB5A CYFIP1
CYP20A1 CZIB DBT DCAF11 DCTPP1 DDB1 DDIAS DDX24 DDX42 DDX59 DGKA DHPS DIDO1 DLD DMTF1 DNAAF10 DNAJA2 DNAJC1 DNAJC12 DPF2 DPM2 DRG1 DUS2 DUSP19 DUSP6
E2F3 ECE2 EEF1AKMT1 EI24 EIF1 EIF1AX EIF2AK3 EIF3J EIF3K EIF4ENIF1 EIF4G2 EIF5B EMC4 EMC7 EMP3 EMSY EP300 EPHA7 ERCC3 ERCC6L ERGIC2 ERI1 ESRP2 ESYT1 ETFB
ETV1 FAABTP FAM13B FAM8A1 FANCA FANCB FBXL12 FBXO46 FBXO9 FDFT1 FDPS FEM1B FEM1C FERRY3 FGD1 FHIP2A FKBP2 FLAD1 FLNB FMC1 FNTB FTSJ1 FTSJ3 FUT2 FYRD1
FYTTD1 G6PC3 GABPB2 GADD45A GART GCDH GCFC2 GCLM GCNT2 GCSH GEN1 GIT2 GJB3 GLA GLG1 GLMP GLYCTK GM2A GNA12 GNB2 GOLPH3L GORAB GOSR2 GPBP1L1 GPR108
GPR19 GPRASP1 GPX7 GRHPR GSPT1 GSTA4 GTF2A1 GTF2F1 GTF3C6 GTPBP10 GZF1 H1-2 H2BC13 H2BC27P H2BC4 H2BP2 H3C10 H3C11 H3C2 H3C3 H3C6 H3C8 H4C1 H4C9 HAP1
HARBI1 HAX1 HDHD2 HES1 HEXIM1 HIF1AN HINT1 HINT3 HIRIP3 HMG20A HMGCR HMGN5 HNRNPA1 HNRNPC HNRNPL HNRNPUL1 HOMER1 HOOK1 HSD17B11 HSD17B12 HSD17B7 HSPA13 HSPA4 HUWE1 IARS2
IDI1 IER2 IFITM2 IFT46 IFT80 IGF2BP3 IMMP1L IMPA2 INCENP ING1 INSL6 INTS10 INTS3 IPO13 IRF2BP1 IRF9 ISCU ITM2B KCMF1 KDM6B KIF20A KIF5B KLF1 KLF7 KLHDC10
KLHDC9 KLHL20 KLHL28 KMT5A KNTC1 KPNA2 KPNA3 KPNA4 KRCC1 LAS1L LATS2 LCK LDLR LGTN LIG3 LIPT1 LRPAP1 LRRC27 LRRC28 LRRC34 LSG1 LSM12 LSM4 LTBP4 LUZP1
MAGOHB MAGT1 MAP2K5 MAP3K12 MAP4K1 MAP4K4 MAP7D1 MARF1 MARS2 MAVS MBD3 MBD3L1 MBNL2 MBOAT7 MBTPS1 MCAT MED1 MED18 MED6 METAP1 METTL14 MGRN1 MIF MIF4GD MMACHC
MMUT MOB4 MON2 MPHOSPH8 MPST MRPL1 MRPL24 MRPL27 MRPL36 MRPL49 MRPL50 MRPL52 MRPS18B MRPS21 MRPS33 MSH6 MSMO1 MSRB1 MTF2 MTG2 MTMR3 MUS81 MUTYH MYBL1 MYBL2
MYL4 MYNN NAA15 NAA50 NAP1L4 NASP NCAPH2 NDC1 NDE1 NDEL1 NDUFA12 NDUFA5 NDUFA9 NDUFB3 NDUFB8 NDUFC1 NDUFS6 NDUFS8 NDUFV3 NECTIN4 NEK7 NEMF NF2 NFATC2IP NFATC3
NFATC4 NGDN NHP2 NIF3L1 NIPA2 NOL10 NOP10 NOP58 NOSIP NPEPPS NSMCE3 NSUN4 NSUN6 NUB1 NUP54 NUP85 NUPR1 NXT1 ODAD1 OFD1 OGG1 OGT OPA3 OPN3 ORC2
OSCP1 OSTC OTUD7B PABPC1 PAIP2B PAN2 PARK7 PARN PAXX PCGF2 PCNA PDCD2 PDIA4 PEAK1 PEX3 PFDN1 PHAF1 PHB1 PHC1 PHF12 PHF20 PIF1 PIGM PIH1D1 PLEKHO2
PLIN3 PML PNO1 PNRC1 POGZ POLDIP3 POLE2 POLN POLR2K POLR3K POP4 POT1 POU2F1 PPIL3 PPM1G PPP1CA PPP1CB PPP1R10 PPP1R12B PPP1R15B PPP1R21 PPP2R1A PPP2R5A PRDX1 PRELID3B
PRKCI PRP4K PRPF3 PRPF31 PRPF38B PRR14 PRRC2A PRRG2 PRSS8 PSEN1 PSMA1 PSMA6 PSMB3 PSMB7 PSMC5 PSMD5 PSME4 PSPC1 PTBP1 PTCD3 PTPN21 PTRH2 PUM3 PUS10 PUS3
PYM1 QTRT2 R3HDM1 RAB4B RAB6A RAD21 RAD51 RAD51AP1 RALGPS2 RALY RANGRF RAP2A RBM3 RBMX RFESD RFX1 RIF1 RIOK2 RMND1 RMP64 RNASEH1 RNF146 RNF181 RNF4 RNF5
RNPC3 RPA2 RPAP1 RPE RPGRIP1 RPL10 RPL19 RPL21 RPL23 RPL27A RPL3 RPL31 RPL32 RPL34 RPL37 RPL4 RPL7 RPLP1 RPS12 RPS17 RPS26 RPS27A RPS3 RPS7 RPS9
RPUSD2 RPUSD4 RRAS2 RRM2 RRS1 RSRC2 RTTN RUBCN RUMY1 SART3 SCD5 SCLT1 SEC23A SEC24C SELENOH SEPHS1 SERBP1 SERPINI1 SFI1 SFXN4 SGK1 SH3BP4 SH3BP5L SKP2 SLC10A3
SLC12A6 SLC25A25 SLC25A39 SLC25A40 SLC2A3 SLC38A10 SLC3A2 SLC44A1 SLC67A2 SLC7A7 SLC9B1 SLX4IP SMNDC1 SMUG1 SMYD1 SNAP23 SNRNP35 SNRPA SNRPD2 SNRPD3 SNX11 SNX4 SOX2 SPAG7 SPCS3
SPP1 SPTY2D1 SREBF2 SRGAP2 SRRT ST6GALNAC2 STARD3NL STARD4 STAT1 STIP1 STK40 STOML1 STRIP1 SUGT1 SUMO2 SUV39H2 SYNGR1 TAF12 TAF13 TAF6 TAGAP TARBP2 TBC1D10C TBCE TBL1XR1
TBL2 TCEAL8 TCEAL9 TCF4 TDRD3 TECR TESK2 TFG TFPT TGIF1 THAP7 TIAL1 TIMELESS TIMM23 TIMM8B TIMM9 TJAP1 TKFC TLE1 TLE4 TM9SF2 TMED1 TMED10 TMED9 TMEM106A
TMEM106B TMEM126B TMEM135 TMEM160 TMEM161B TMEM177 TMEM183A TMEM209 TMEM242 TMEM33 TMEM45A TMEM69 TMSB4X TNKS TNRC6B TOE1 TOMM7 TOR1AIP2 TPK1 TPP1 TRA2B TRAF7 TRAPPC1 TRAPPC13 TRAPPC3
TRIM13 TRIM24 TRIM27 TRIM28 TRIM37 TRMO TRMT10A TRNT1 TSC22D1 TSEN34 TSPAN31 TSPO TTC23 TTC27 TUBB TXNDC12 TXNDC9 TXNIP TYW1 UBALD2 UBE2B UBE2D2 UBE2S UBE2T UBE2V1
UCHL1 UFC1 UQCRFS1 UQCRH USP1 USP16 USP5 USP53 UTF1 VAMP1 VAMP3 VAMP4 VASP VBP1 VDAC3 VKORC1L1 VPS26C VPS28 WASF2 WBP11 WDR1 WDR13 WDR19 WDR4 WDR53
WDR55 WIPF2 XAB2 XPNPEP1 XPO4 XRCC5 YARS2 YIPF5 YTHDF2 YWHAG ZBED3 ZBTB14 ZBTB24 ZBTB37 ZBTB41 ZBTB45 ZC2HC1A ZC3H13 ZDHHC12 ZDHHC5 ZFAND2B ZFP64 ZFP91 ZKSCAN5 ZNF106
ZNF143 ZNF205 ZNF219 ZNF239 ZNF274 ZNF286A ZNF394 ZNF408 ZNF585A ZNF672 ZNF676 ZNF689 ZNRF2 ZRANB2 ZSCAN10 ZSWIM3 ZWILCH ZWINT

Gene list: CHD1-19587682-MESC-mouse
Study: PMID:19587682
